GO term: anthranilate synthase activity
Species: Candida albicans SC5314
Database: Gene Ontology annotations
Description: Catalysis of the reaction: chorismate + L-glutamine = anthranilate + pyruvate + L-glutamate.
Identifier: GO:0004049
Parent terms: is a oxo-acid-lyase activity
Aspect: molecular function
Evidence codes: IBA biological aspect of ancestor

Genes annotated directly (1):
- TRP3 (bifunctional anthranilate synthase/indole-3-glycerol-phosphate synthase): contributes to, IBA
